# TG(15:0/20:2n6/14:1(9Z))

Organism: Homo sapiens
Source: Harmonizome dataset HMDB Metabolites of Enzymes
Set type: metabolite
Association: protein-metabolite associations by manual literature curation
Measurement: association by literature curation

Genes (34):
APOA1 APOA4 APOA5 APOB APOC3 APOE CD36 CEL CES1 CETP CPT1A CPT1B CPT2 DGAT1 DGAT2 LIPA LIPC LIPE LIPF LIPG LPL MGLL MOGAT1 MOGAT2 MOGAT3
MTTP P4HB PLB1 PNLIP PNLIPRP1 PNLIPRP2 PNPLA3 PNPLA4 SLC27A1

Link: http://www.hmdb.ca/metabolites/HMDB43459
